Organism: Homo sapiens
Source: DSigDB
Evidence: text mining of abstracts

Genes named with it (1):
- GRM5 (glutamate metabotropic receptor 5): PMID 20213249, 22651960, 21790901, 21790901, 23623810

Compound: Acamprosate
